# pancreas (part 2 of 3)

Organism: Sus scrofa
Source: TISSUES (Jensen lab), experiments channel; confidence from 1 to 5
Aspect: BrendaTissueOBO

A large lobulated gland of vertebrates that secretes digestive enzymes and the hormones insulin and glucagon.

Genes annotated directly: confidence 1, Array, continued:
SOCS3, ELOVL5, STAU1, ABCA7, BCAS4, ATP2B1, AMIGO1, ATP9B, RHBDF2, HNRNPUL1, GNRHR2, CEP89, FLT1, CUL7, VAC14, TAL1, SRGAP2, A0A287BDP1_PIG, SF3A3, WSCD1, RABEP1, DNMBP, DYNLL2, SDCBP, PHKA2,
CDS2, HMGN4, AQP5, COX7A2L, ADAMTS6, CEBPZ, DCT, ADNP, UTP4, MIR30D, UNC45B, CLDN23, GNL1, HSD17B10, ANG, SGSM1, TSHZ1, HIP1R, RALGAPB, MESP2, SMCP, USP7, RALGDS, TTC7B, JAZF1,
ACSS3, SLC39A5, EXTL1, LMTK1, POLR3K, KASH5, COX10, MDM2, CD63, KCNE5, ADAMTS15, KCNC2, MEX3C, TAOK3, LDB3, YWHAH, PPIL3, FERMT2, MICAL2, LOC100521562, CD36, KLF3, FAM131C, F1RYH2_PIG, LOC110255217,
ITIH2, ANTKMT, ATP23, FOXP2, CNOT4, GALT, COL4A6, TP53BP1, PLXNA4, LOC100738412, IFN-DELTA-5, RCCD1, GCG, C5orf24, PDK3, ZSCAN26, PITPNA, TMEM213, CCDC149, RERE, XPNPEP3, CD22, DISP2, AHR, FAF1,
TBC1D10A, SLC22A23, PERM1, DGCR8, UBE2N, C6orf52, POLR2A, TRMT2A, AGMAT, NCCRP1, IREB2, UBR4, GPRC5C, EIF2B1, UCHL3, RELL1, BCLAF3, EEF1B2, F10, ZMYM4, EGLN1, ANKRD44, GPANK1, TM9SF3, MIA3,
PLEKHA3, BCL2L11, BMP7, C1QTNF2, ENTREP1, BPNT2, ARID1A, HS1BP3, TTLL5, SERPINE2, IL17RA, LOC100522263, TMEM229B, CYP2C293, MIR212, TRAK1, PPP4R3B, S100A14, USF1, HMX2, NME2, OGA, BSPRY, SEC23A, ACIN1,
PTGIS, CIC, ESS2, DDX17, ARHGEF16, IL1B2, SCAMP3, KMT2A, CSF2, NOL11, ANKRD40, DROSHA, CDC25B, NCOR2, G3BP1, TMEM54, LOC100523079, AGPAT2, ODF2L, DUSP2, DIXDC1, COPA, HS6ST2, NLRP7, MBNL2,
ZBTB43, RFLNA, QPRT, CRYAB, KCNC3, HYCC2, ACE2, CACNB2, CDK5RAP3, CACHD1, CLOCK, SCARB2, TRANK1, MMADHC, C6orf89, ST8SIA1, LMBRD2, RTL1, EML3, PIGT, GALNT2, GTF2A2, JAM2, IQCE, AIF1,
BMPR2, SNX9, LHB-2, RYR2, MIR98, HSF4, CWF19L2, TFG, NKD1, KITLG, WASHC5, LRRC73, BTBD19, SGCA, ISX, ATF7, GSG1L, ECE2, LGALS7, STT3A, ERG, MIR551A, BPIFB2, HNRNPK, CYGB,
SYNDIG1L, CD69, FUT8, TMTC2, PRDM4, MTA2, YWHAZ, ssc-miR-92a, SLC25A5, SLC38A2, LAPTM4A, TCF15, SERAC1, BAZ1B, AHNAK2, NTN1, CTSB, GLIS2, FUS, CHRNA9, ADD3, UTRN, RRAGA, CYTH4, FAM170B,
MCCC2, MAPK4, LOC100155759, SUPT5H, SPHK1, TCERG1, ST3GAL3, ssc-miR-155-3p, PPARG, ARHGAP31, PPP3CB, TNIP1, ARID2, ECH1, KCNJ3, CDS1, YIPF2, TRDN, LIAS, HMX1, CCDC25, VEZF1, PLD2, DMPK, AGK,
PLEKHA8, MPPED2, CHD2, LOC110255232, SOD1, ATP5F1E, LOC100515534, TTC28, NDRG1, A0A5G2QG23_PIG, IRS1, NMT1, TCTN1, LRRC28, EMILIN3, SLC45A2, CNNM3, ATP8B1, LOC110259006, LOC100623999, ARRDC4, ADAMTS13, ARHGAP6, NKX2-4, RARRES2,
SLC5A9, FUOM, YDJC, MAP3K2, PCDH1, NR2C2AP, RPLP1, RPP21, LOC100516631, TLCD3B, FLRT2, XPNPEP1, TM4SF18, TNFRSF11A, COX6A1, LHPP, AKAP11, SGCD, WWC1, TNRC6C, SOX13, TMEM141, LRBA, PRKN, FEM1B,
ELF4, KIAA2012, MAPK1, IGFBP5, RBSN, NUFIP2, IFT172, LOC100153598, PRKCE, KMT2C, F8, CHST10, LGMN, PAEP, DVL1, A2M, ILRUN, SHOC2, AGAP1, IGF2R, SPARCL1, CSTF1, PLA2G7, ENTPD1, SLC2A11,
PES1, BIRC6, TMEM114, CDC42EP4, DCN, TRAPPC9, STBD1, ZC3HAV1, CD3D, LOC100519710, TMEM184A, DDX6, NDOR1, NSD3, PEG3, MT1A, ATXN7L2, ZKSCAN1, SRPX, HCRT, ERP29, SENP5, NR5A2, ANKRD11, MUC1,
IHH, UVRAG, WT1, CREM, ZBTB11, FAM234B, PLCD1, OSBP2, MBTPS2, PLCB4, JTB, CALM1, CSNK2A1, GPRC6A, ADGRF5, PGM5, PCSK7, KRT10, LRRN2, ADD1, NOTCH2, DUSP1, CDC42, PICALM, GATA4,
RBM15, ZNF827, TRRAP, C12orf65, DPP9, CASTOR1, TMEM144, PLA2G2C, LOC100520991, PBX1, CALCOCO1, MXI1, PPP2CB, GPD1, CREB5, C7orf50, AKT2, SLC35F3, ZNF516, KIAA1549, VKORC1, NPEPPS, BYSL, MCL1, FLRT3,
PLPP7, SOX9, RCSD1, PHEX, SLC39A7, CD248, A0A5G2QGQ9_PIG, FAT3, CASR, DDX4, PIP5KL1, ssc-miR-28-5p, RMI2, TMEM254, TBX15, CDC5L, ADAM22, ELMO2, LGI3, YWHAG, DGKQ, PYM1, MIR146B, FN1, ACO1

Genes annotated directly: confidence 0, Array (5335):
RNF115, SUGP2, MAN2C1, WASHC4, FOXL1, COX5A, FXR2, SH2D2A, LIPT2, PGLYRP2, WHRN, IRS4, RNF145, CIB1, LOC100155138, SCAMP2, MTF1, CREG1, NDUFS6, NPC2, RNF111, SLC24A3, FCRLB, ZKSCAN8, KCNA3,
SMARCAD1, OR2K2, C14H8orf74, ENSA, ANKS1A, RAB3B, E2F5, POU5F1, NMUR2, SH3GLB2, IFT122, PASK, MYSM1, MTO1, CD164L2, MED25, MRPS34, DUSP5, AKIRIN1, SPCS1, C9orf116, BCL2L10, NEURL1B, MICAL1, MOGAT2,
AGRP, NFATC2, ACACB, REEP6, TMEM79, SLC14A2, SLC1A7, PTPRC, IL9R, LOC100622780, AIPL1, CRAT, KCTD18, GRB14, AMZ2, EMILIN1, MYBPH, STEAP4, PCF11, PCBD1, LOC100520401, ENTPD8, LAMTOR3, BRAT1, CDH2,
TMEM70, FBXL3, TOR1AIP1, DLX2, PRKAA2, OTOGL, B3GAT1, GMPR2, USP49, SPTA1, GSR, PEBP4, KLHL20, LOC100513557, FEZ2, ZDHHC23, LRPPRC, ERCC6L2, FRMD5, CHMP2B, EXD2, PPEF1, GSTM3, C1orf56, H2AC21,
ARID4B, TTC39B, SUFU, P3H4, C2orf76, PDGFRL, SPRED2, MTMR9, A0A287BRI2_PIG, GARIN1A, TMEM176A, HMGXB4, AMDHD1, LOC100514465, I3LN83_PIG, JPH2, MTFR1, ABCB11, SLC25A11, GTF2I, CCN4, PLPPR5, SYNE2, RAB17, CALD1,
BCL9, KRT222, AP1G2, RTF1, BTC, MAGT1, SMARCA1, EFTUD2, MUC2, LOC100737983, CSTF3, GCHFR, SPACA1, EDN1, PDGFB, CXCR6, HAPLN3, LOC100738083, CDK7, TOMM22, ZNF143, OR51F1, C13orf46, QRICH1, AP1S2,
TBC1D13, NRBF2, TLX1, TCF4, TAPT1, RNF38, PIWIL4, CYP11A1, WDR27, VAMP2, COQ9, INPP5K, FGF14, PIMREG, TAS2R60, GNAI2, ZNF704, RSAD1, SLC38A6, DPPA2, CTSS, SETD1B, TXN2, TAF5L, PPP1R3G,
TOR4A, NMT2, RPL38, KLHL29, TDG, MAPK8IP3, SPATC1, NUDCD3, CAMSAP1, PIGP, CCDC107, UGDH, ANP32A, RALBP1, MOV10, PNPLA1, ATL2, FGF17, PRXL2C, UFL1, EIF2B5, PHF21B, ADAMTS19, MYCBP2, ARF6,
GRTP1, AUNIP, CD34, SLC75A1, RB1, REST, PKIB, NDUFAF7, LOC100516039, CFAP73, ADAMTS12, FIZ1, FAM53C, FXYD7, ADARB2, COQ6, KRT32, XPO7, CD3E, HMGN3, RNF183, ASAH1, NTRK2, CBLN3, ARHGAP21,
COASY, SLC16A6, LOC100511675, TNFRSF17, GAREM2, B3GNT6, ADK, TAFA4, DMRTA2, LGALS4, LOC100510975, NCL, HEPACAM, MRPL47, HES3, PLA1A, OR13C8, EFNB2, SYT14, DHX58, TMEM223, NCKAP1, ODAD4, PHYHIP, MIR205,
NT5C, ADCK1, SUCLG2, PPME1, TMC1, SMPD3, CNTN5, PCLO, TMEM243, DZIP1L, PRDM15, KYNU, ING1, ARHGEF19, PCGF1, APH1B, C1QL3, NOS1AP, NPFF, COL10A1, SUOX, FAM199X, DYNC2I1, PTCHD1, PAQR3,
CCT3, MGAT5, ALOXE3, UHRF1, GDF11, GPC3, JCHAIN, SP4, POFUT2, CELF1, RASGEF1B, ALG14, BMP1, GALK2, IMMP2L, PRSS12, TJP2, GFRA2, EGFL6, ADAMTS5, AS3MT, IFI35, RAB4B, LOC100512926, ADSL,
OR52J3, A0A5G2RF30_PIG, PRCC, SUDS3, ZNF45, LOC110255769, FGF12, RAB38, LOC102162486, SLC35F1, PDAP1, EGFL7, RGR, A0A5G2QE41_PIG, KLHL42, TNF, PPP6R2, CD68, GMNN, MIIP, PRTFDC1, PCSK2, NSDHL, CTPS2, ZNF326,
RASGRP4, ENPP2, PHC1, ADAM8, RPS6KC1, FHL3, LOC100155267, F1RYF6_PIG, AGT, TRPM8, KIF27, GGT6, JADE1, METTL21A, GALNT8, PRPS1, TRPM7, TRAIP, MEN1, PUM1, COPB2, CLNS1A, JADE3, SH3PXD2A, PLEKHG5,
TTC6, PTBP2, ERICH3, FGF10, MDK, POLI, NLRC3, SEPTIN7, CLASRP, UBXN10, FBLN7, CLASP2, ADAP1, ADCY5, ABHD15, EIF2B3, LOC110256239, CDCA7L, KBTBD3, MDM4, ZFHX2, MED6, USP45, MOSPD3, FLVCR1,
LOC100517524, UAP1, SRSF5, SESTD1, PDLIM5, ISG20, ANKIB1, SCYL2, CDC42BPA, SEC24C, TMEM178A, RFC2, TLNRD1, HOXA9, LOC100514356, PIP4P1, TANC1, GTPBP10, TMEM86A, PJA1, EIF2AK3, AKNA, KMT5B, FBXL7, ITFG2,
LOC100516797, UNCX, ATG13, ETFDH, PHLPP1, CDH23, EXOG, GPN1, RFC4, IRGQ, SLMAP, C4orf46, SCARA5, SCML4, EIF4ENIF1, KDM1B, CAND1, ESYT2, CDH24, NPY1R, SLC16A8, MYH7, MRPS25, GRID2, KIFC1,
STRN4, LIN37, TMEM177, C16orf72, SCNN1G, SPTLC1, YWHAQ, PRSS45P, ASCL4, TTYH1, SPTAN1, SLC7A14, PMEL, LIN52, OTC, KLHL1, GPC6, HP1BP3, PARP8, RTTN, AHRR, FAM149A, MANEA, PAPLN, ERN1,
LSM6, CHCHD4, HYKK, ACTN2, VPS37D, MED15, AQP2, MAGI2, RGS4, A0A5G2RDH0_PIG, KAT2A, ACTR3, C6, LMBRD1, LRRFIP1, SLC25A33, SGPP1, HSPBAP1, RPL26L1, BPHL, ITPRID1, AFG2B, HBE1, HEY1, SP2,
ZNF576, PTH2R, GP1BA, PPARD, ANK3, DEDD2, STEAP3, ACOT9, SRRD, CDIP1, BRK1, KMT2B, PRF1, ST13, SYP, LHCGR, AMOTL2, RARA, EAPP, GSTA4, PPP1R15B, SH2D5, SAV1, GREB1L, CLN8,
CARS2, LOC100516084, MYLK, BRPF3, ITGAV, PPP1R3B, SP9, ANKH, SLC34A2, ZNF217, TBC1D25, LOC100522401, PCM1, BTG3, SLC20A2, RPL3, NUGGC, GOLGA7, DGAT1, GPS2, HAT1, ECD, CXCR3, LRWD1, CD8A,
NOX4, TP63, C5AR2, ASCC1, TIE1, CSNK2A2, NR2F1, AAGAB, PAM16, RABAC1, PCYT1A, LAMC2, MASTL, AP4E1, ARHGEF39, C4H1orf162, ACOT6, ACTRT2, IRAK4, GATC, ATP5MF, PTOV1, XPR1, NXPE3, SLA-DMB,
SGK1, MAK16, RMDN3, SH3TC1, CHCHD3, FGF6, MMP14, I3LM43_PIG, TASOR, IFT38, CDC14A, CENPE, CREB3L4, TADA1, KCNH2, MLXIPL, PRR35, ZMYND12, CCDC59, OBP, WWC2, MAN2A2, ZNF512, MAIP1, ARHGEF5,
SCAF1, RNF139, RBM7, MTRR, SLX4, CEP55, SELENBP1, LTBR, ZNF182, ACER3, DDI1, SLCO2A1, LOC396700, RETREG3, ATXN7L3, ICE1, GTSF1, VSIG2, SLC41A2, DNAJC13, LOC100738479, MIR1271, FAM181B, S100A3, GSS,
RCC1L, RBM24, MYOM1, ADIPOR2, BSDC1, ITGA8, ABCC2, TBC1D22A, BCAP29, A0A287AP59_PIG, PIEZO2, GALNT18, SRSF12, SLC25A35, BIN3, LOC100153490, RFTN1, WDR75, CEP135, LCN10, MROH7, MIR500, MUSK, ATP5PB, PDCD7,
SCAND1, SLC35E2, FBXO41, KRT72, JPH3, FBXL6, HECTD3, SELE, OLFML3, UPP1, CSRNP1, MRPL12, PSMB3, FBLN5, GPR33, EXOC7, CD2BP2, NUDT13, OXNAD1, FUBP3, RBM44, LHX9, KCNH6, CMKLR2, POC1B,
TMEM204, LOC110258631, FFAR4, MFSD8, MIR615, SHROOM3, FGFR3, PLEKHH2, DPM2, SACK1G, CD209, PYROXD1, FERMT1, ETS2, PNCK, RRP15, MIR128-1, ACADS, TTC29, HEPH, CTDSP2, PROX2, MBTPS1, LRRC41, PTBP3,
PCED1A, MRRF, SLC13A1, DAW1, GPR52, DTX3L, STARD13, LOC100513259, GON4L, FANCM, PARD6B, AMDHD2, A0A5G2QVQ2_PIG, ATOSA, NT5DC3, FAM171A1, CACNA1I, CCDC12, TRIP6, LOC106504368, DMRT2, KCNG2, MOXD1, CNOT2, ST6GALNAC5,
PLEKHG2, ERLEC1, TFRC, KIZ, MINPP1, HTR1F, CNTNAP1, PDC, RND1, LRRC75B, RYK, FAM135A, E2F3, LONRF1, TMEM120B, FNDC8, CAB39L, GPR83, F1SER8_PIG, SLIT2, CCDC80, CENPA, CCDC93, GPRC5B, PTTG1IP,
TMEM196, F1SBY7_PIG, P2RY14, SGCZ, TFR2, EIF3J, SNRPE, HHLA2, PFDN2, LYPD4, ATP6AP2, HSPG2, PARP14, TPT1, NR0B1, EGLN2, ZNF687, ZFYVE9, SYCE1L, AGXT, EEIG2, ATP6V0A4, UOX, BHLHE41, TENT5B,
PARK7, SFTPA1, TMEM51, LOC100519659, BICD2, GRPR, POLR2H, SLC44A1, NUDCD1, JMJD7, NDUFAF5, IKBKG, IRX3, ZW10, NUDT1, MYLK4, HCST, HMCES, SRSF11, SYNC, TMEM252, SETD5, PRICKLE2, SIX1, PSIP1,
PI4KB, OLFML2A, FCMR, TGFBR3, TMEM95, SLC25A16, PDE10A, SCO1, NTAQ1, FAM3B, LOC110255326, PRKAA1, TMEM45B, CCDC90B, SDS, UPB1, PYGL, LOC110258123, CRISPLD1, HMOX2, SLC49A3, HPX, WHAMM, LOC100739490, KIF17,
CALHM2, LIN7C, A0A286ZS45_PIG, MAP1B, ARAP2, LMX1A, NAGK, CCDC97, TRAF2, HNRNPH3, DQX1, FANCI, FOXF2, COPS9, NEK10, LRRC30, PTPRB, STX11, MICALL1, KCNG4, CFP, UPK3BL2, CFAP97, GPX2, ARHGAP4,
NFATC2IP, PIK3C2B, CITED4, LAMP1, GPR63, STOML2, DAZL, AMFR, LRIG2, LOC102158088, H2AC1, SLC22A3, GPR55, TERF2IP, RNF223, ZDHHC2, F1S1H9_PIG, FAM168A, KTI12, I3LP47_PIG, ADCYAP1, DMKN, SFTPD, ABCE1, LINS1,
PSME4, EMC1, SCD, ST3GAL4, RASD1, SMUG1, PTF1A, BACC1, ADRA1B, TBATA, PLA2G4E, PLEKHM2, TRIM39, COQ5, XPOT, ARHGDIB, JMJD8, SLC12A8, INTS9, MED7, TMEM266, FBF1, MINDY1, IPO9, PFDN5,
COBLL1, GRAMD1C, EBP, RNF167, MRM1, LOC100524576, RHBDD1, HAUS5, PGAM1, BLOC1S5, MON2, ATG16L1, HDHD2, RLIM, KDELR3, HOXA3, TUBGCP5, LEMD3, SEC16B, ARHGAP29, TMEM178B, CBX5, SYMPK, ID2, SNX31,
ACOXL, CPED1, TBC1D22B, SHPRH, PREP, HTR1E, R3HCC1L, SV2B, RGS12, ATP1A4, RUMY1, METTL22, NOS2, HES6, SLC22A16, SNF8, BFSP1, MCRS1, PLEKHG3, SDC1, SLC39A8, PNLIPRP3, NTN3, EIF2B2, TRIM10,
TAF1A, PPP2R5C, ZFC3H1, CEP85L, STAT5A, LIF, INMT, MFN2, TTC5, ELP1, FAAH, CD302, TBPL1, RAB3IP, DENND5A, SECISBP2L, SPTLC3, PARP11, NUP133, NT5M, PCDH19, ACVR2A, MMP11, CA12, UBE2L6,
RPL27A, CD59, PPM1J, PLK2, PDE11A, LOC106506400, CARD14, MAP3K8, BOLA1, ADGRL3, NLRP4, GNL2, GPR132, ST6GALNAC2, TIPARP, SPG11, HSPE1, PDZD7, DOCK5, APAF1, LOC110255360, RIPOR1, SLC61A1, ADGRA2, LOC100522088,
CDKL2, CHST7, ARHGAP45, SYT9, PLIN4, SMPX, DUSP11, DDN, MRPS11, CHUK, STX12, SSBP1, PRELID3B, IL13RA1, HID1, SH3GL3, GNLY, RBM5, CNMD, CNST, EAF2, ADPGK, RNPS1, POLR2B, KIF2A,
OTUD7B, RNF7, WDCP, RUFY3, SYNRG, LZTS3, PPP2R2B, LAMA4, KCNJ13, EI24, GCLC, TRAPPC4, A0A287ATV8_PIG, FGG, LOC110256445, ONECUT1, TMOD3, TAF12, PHACTR2, EMID1, CDC40, FAM217B, DSG2, HGFAC, CCT2,
WDR47, NCMAP, HCN1, HDAC5, C9, VLDLR, MAP1LC3B, PAFAH1B3, SH2D6, TYRO3, NUP98, SLC30A5, ZHX1, ZNF777, VIPAS39, HOGA1, NRIP3, APEH, IGF2BP3, LPCAT1, LRFN2, PPP1R3C, TMEM108, RBM48, RIPOR2,
HSD17B11, DPT, RSPO4, SLC25A1, LRRC43, DUSP3, ARGLU1, NOB1, BCOR, A0A287A642_PIG, ATPAF2, SLC25A21, EPO, ANKZF1, KLB, CALCR, LOC100157086, UCP2, KCTD9, NPM3, CDK11, CDKN2AIP, ATRIP, CCBE1, ABHD11,
KCTD2, LOC100514282, CCDC191, SACK1F, LAMTOR5, TFIP11, PHLDB3, SEMA6D, CAP2, HOXB6, MIR99A, KCNMB2, OSTM1, SLC5A8, BCL6, LDAH, FYTTD1, EPHB6, ADAMTS3, OVOL1, MCM3, FGA, STYK1, CASP3, LCN2,
RNF123, GABRG2, A0A5G2QDW9_PIG, TRAPPC12, WNK3, MRPL52, NEGR1, TGDS, ESPN, TMEM151B, IFNAR2, EML4, APTX, SIRPB2, TIMP1, OSGIN2, RACGAP1, C9orf72, LOC100522130, PLEKHA1, PKDCC, DPYS, LOC100521232, RPE, SEPTIN11,
BRIX1, SKA3, HBM, ESR2, CTNNBL1, POLR1H, SKP2, ZNF281, PRIM2, BBS12, PSMB1, TMEM255B, PGM2, ARSG, MSH4, AGMO, CD40LG, KCNJ9, ING3, CORIN, AKT3, KCNK6, ZNF644, EED, ZMYM5,
NNMT, SPRYD4, LY75, PLEKHO1, RWDD2A, LOC110258963, PDCD5, KRT35, EFNA5, SOS1, KATNA1, GAS6, PRSS55, IL22RA1, SOFU1, LOC100624448, REM2, EMC8, LRCH2, ADAM32, RIMS2, RANBP3L, TMLHE, KHK, ENOX2,
RITA1, TESPA1, CYSLTR2, TMCO1, ABRAXAS2, PRSS53, NDUFS4, MAD2L2, ZSCAN29, BAG3, DPY19L3, AXIN2, LOC100156904, TAAR9, FASTKD4, MCEE, RBPMS2, DNAJC14, SDF2L1, PKN3, CYP51A1, RRAGD, ATP6V1E2, NFATC4, UCHL1,
AVP, ZFP92, ADGRG5, GALK1, USP8, SH2D7, ORMDL1, ANKRD33B, NCSTN, NCAPD3, INA, KLF8, FBXL16, GJD2, AK1, NAGPA, SETX, SPOCK1, CROCC, GSDMD, RCAN2, CSKMT, MCUR1, UACA, AZI2,
KIF2C, ADAMTSL4, SCG2, GRHL2, PALM2AKAP2, MREG, LYSMD4, CDH13, NKG7, INO80B, MGAM2, VPS13D, STK32A, DUSP16, ELP2, EPS8, ATP10B, KPNB1, PRICKLE3, ANKRD49, SLC5A1, SS18, TMEM132E, VSTM2L, SBDS,
NKX3-1, CDX2, GRIN2A, SLC4A10, TLR10, ERBB3, KDF1, STING1, CDH7, CATSPERG, ATP2C1, DNAAF8, BNIP5, RSPO3, PSMC5, DIAPH1, HELLS, ERGIC3, NECTIN1, RPRD1B, FBXO9, GDF2, STK38, CDC42BPB, MICU3,
TAF3, CBX8, CCDC77, ANKRD13B, ARL6, ACTRT3, NUDT18, CCNB2, CRYM, ALB, CIMAP1B, WASHC1, OCSTAMP, HS3ST5, VPS35L, LEMD2, GOT1, CWH43, PRR19, BMPR1A, RHOQ, CAMK2N1, GREB1, SLC52A3, GC,
TIPRL, MTMR1, CCDC92, TCFL5, PUM3, GPAA1, EPB41L2, MIR1285, AVPR2, PALMD, DHRS3, NECTIN3, LOC100736566, DCP1B, PENK, PDZK1IP1, GRK7, MSMO1, BDKRB2, TATDN3, PIR, TUBA8, UBE2Z, LOC100152003, PRPF39,
A0A5G2R693_PIG, METAP2, PCP4L1, WDR49, STOM, NEK3, SCPEP1, SREK1IP1, MPG, K7GLM8_PIG, PHF10, RNF170, CRYZL1, GLE1, LOC100626147, BCAS1, CDK2, EXOSC1, ABHD12B, LOC100521877, SASH3, RMP64, ZC3H12D, IGSF9B, SPPL3,
SPART, NUAK2, RIC1, NACAD, SLC12A5, AP5S1, PRDM5, LRFN3, MANF, UBALD1, RPL21, LOC100516720, TPRA1, RBBP8NL, FHDC1, ITGA11, GLTPD2, PDX1, GSPT1, GOPC, MAB21L4, EPS8L1, RNF103, SLC32A1, TEX14,
FST, STK24, MOCS1, ZCCHC14, TRAPPC13, TUBGCP3, WDR3, C14orf93, THNSL2, HOXD3, RINL, TTLL12, CLPTM1, IL17REL, A0A287B4H3_PIG, SLC46A2, TRIM7, BUD31, DTX1, MFAP5, CPLX3, GABBR2, GULO, DDX3X, NEURL4,
KIAA2013, GH1, MIR184, NBN, PRORP, CEP295, USO1, ZCCHC4, MRPL45, LOC110256581, AKIRIN2, CCDC61, CDK4, SETDB1, DCLRE1B, EXOC3L2, NFRKB, SERPIND1, GRAMD1B, RSPRY1, CHIC2, INPP4B, RCL1, TRMT10A, ZBED2,
KLF9, HEATR1, MTFR2, TSN, GPR176, MVK, TBC1D14, PUF60, ADAMDEC1, TTC23, TOX4, PAQR5, EXOC3L4, LPGAT1, NARS1, CHPT1, USP5, LZIC, TRIM27, NFYC, INPP5D, RAB4A, SOCS7, LRRK2, HCN4,
RNF122, F1SUY7_PIG, SMOC1, EIF1AD, CLEC3A, KCNJ6, CLIP4, LOC110261298, NXPH3, LOC100519606, FBXO25, NCF1, B3GAT2, WNT1, SLC7A4, CNP, TMEM248, CLK3, A0A287BS73_PIG, MYO1B, HDAC8, ZSWIM5, LOC100523835, TAFA1, PHKB,
ZP4, NOC3L, REV3L, ADAM9, FBXO24, NCR2, DSG1, GPR153, ANO10, WDR70, TMEM26, ZCCHC2, VDAC2, SLC10A1, RIMKLA, TGM2, IQUB, SBF1, SLAIN2, ZP3, PHTF1, TP53RK, NLRP6, AQP4, MYO9A,
TOMM40L, WASF3, UIMC1, ARMC7, AQP9, LRRC63, MPC2, SLC68A1, MASP1, SRP54, PLEKHH1, ACAP3, RNGTT, RNF157, UQCRC1, OGFOD1, CLRN3, FRMPD1, LOC100156995, TFAP2B, PRPF31, PRPSAP1, NARS2, LOC100736569, LOC100157950,
TMEM40, ADGRD2, COL4A1, LOC100512873, LOC110258900, OSBPL5, AGTR1, CTDP1, GPR158, SLC29A4, LOC100154782, ASB5, INTS2, MED27, GGH, POU3F1, LXN, ZNF664, MYBPC2, CTNNA3, AGTRAP, USP2, ZNF280C, RGPD4, HK3,
STT3B, CAMKK1, RTN4IP1, ELMO3, TMPRSS11D, CDCA4, C12orf4, TNK2, KCNE3, PNPLA2, GJA9, TMEM62, CC2D2A, ZSWIM6, FCAMR, ZBTB8B, KATNIP, TXNL1, TMEM140, ABITRAM, C1RL, GNPTAB, GPR3, ADH1C, ONECUT2,
CACNB3, SNX30, DHCR7, FKBPL, TLN1, CLEC16A, COL19A1, BAMBI, N4BP2, RNASEH1, SRSF2, LOC100621423, TLL1, B4GALT3, APLF, ASL, CNTN1, S1PR3, ELMOD2, CLDN16, TACC3, RHOT1, EGLN3, CMTM5, CDK13,
TSTD1, SEMA3D, CLCN5, ATP10A, PIP4P2, ZNF385B, CRYBB2, MCRIP2, MIR204, DDAH1, ASPH, OCRL, GLRB, SRCAP, SERPINH1, GBA2, TNNT2, GPR37, DCX, RUNDC1, BGN, HBS1L, SYF2, ZFYVE26, FYRD1,
ADRA2A, TXNL4A, VPS35, RNF144B, JARID2, NDP, ZBTB37, SMAD6, BPIFB4, WDR26, C15orf48, BATF2, PPFIBP2, LOC100520442, WDR64, SDE2, ARID4A, ZCCHC7, C6orf163, MFAP3L, SLC22A14, KRT73, KCTD3, ELMOD1, SDC2,
GNB5, MTNR1B, FCF1, CDC26, ALG9, ZFAND2A, SPACA4, PITRM1, S100A6, RNF217, NR4A1, KIRREL3, PTGFRN, PLAUR, IRF9, ITGB1BP2, OR4E2, ARPIN, INHBE, TIPE3, TBCK, RELCH, IAPP, EEF1D, LOC100156142,
DNAJC16, CHIT1, TAS1R1, NKIRAS2, CCDC185, FHAD1, STRADB, UFSP2, GOLGA4, LCN15, USP3, HLX, NIN, LOC106508962, SRP9, LOC100519674, PSAPL1, CXCL16, PSMD1, VPREB1, ZFP1, DPYD, ZNF335, CADM4, LSG1,
GFER, VAX2, ZNF703, LMO4-2, CYB5R3, CHMP6, PGS1, RBM19, FRMD1, IL18R1, F1ST22_PIG, VSIG10L, SMAD7, SNRNP48, APOC2, TFPI2, STRADA, COPS8, PDE1A, A0A287B0D9_PIG, CDON, FTCD, FSTL5, SEMA3B, EFCAB14,
SCN3A, QPCTL, TPI1, COLGALT2, NAPSA, DIPK1A, VDAC3, MAGI1, NOX3, CBFA2T3, IGSF21, FCHO2, BLMH, FGFR1OP2, MRPL1, LOC100624136, SLA-DOA, DIS3L, CPLANE1, PACSIN2, GCN1, IDH3A, UBA7, DEFB110, RNASEH2B,
C19orf12, NSUN7, PROCR, NPY4R, TMBIM4, NMI, FAM171A2, DHX35, KCNB1, USP12, CCN1, TMEM102, KLHL3, SHISA5, XPO1, WDR62, CLIP2, SNX21, KIAA0754, TMEM74, CDKN1B, GOLM2, MRAS, LOC100512033, SLC25A32,
LEP, NEK7, TMEM101, FAM193A, ALX1, CADM1, C21orf62, SLAIN1, LOC102161654, BEST4, INTS6, ADGRG7, SDF2, CD37, STON2, FOXN1, NAA60, UBASH3A, OBP2B, MYO1D, GPC4, KRTDAP, CXCR4, GLIPR2, SIX6,
SMPD2, RFXANK, EPN3, A0A286ZQC2_PIG, GRIN3A, CCR7, ZNF26, C9orf152, CCNH, FOLH1B, ROBO2, GALR2, HSPB9, ASTE1, MIR1307, KIAA0319, LOC100738322, LOC641352, MIR429, ZBTB39, GPX5, SLC35F4, HSD11B2, LAMA1, STAT2,
BCDIN3D, MRAP2, F1S501_PIG, FAM8A1, CEP43, HAO2, EFCAB7, RHOBTB1, FRMPD2, CHAT, PKNOX2, CDK14, OSR1, CNTROB, PLEKHA5, MCHR1, LOC110256446, CMTR2, PCCA, NELFB, TAF10, REXO5, OR51E1, GRM1, KLRG1,
RIMBP2, COL27A1, TAF8, OR56B1, POLR2J, B3GALT1, ASAP3, RPS15, GNB1L, FBXO3, CD70, TMPRSS6, GAS2L2, DEFB1, COMTD1, CALCRL, SESN1, PRKCG, CCT5, RETSAT, ALPK2, SLC35B3, MRPS27, HRC, STAG1,
FBLN2, SLC10A2, KNG1, DUSP12, TMEM130, TJAP1, ZIC1, GCAT, CDK8, EDC4, MIA, DEFB129, ZNF839, KCNE4, TAGLN2, IGSF11, TLN2, ARMC9, GLRA2, ZNF629, RASL12, GPKOW, TOMM7, RPRML, CST7,
CNIH3, SRSF3, DOK2, COQ8A, ERO1A, RBPMS, SLC30A6, RASSF1, DNAAF5, LOC100511891, PILRA, TWF1, ZNF274, KSR1, APOA2, NUP107, ZNF449, TJP1, TTI1, SERINC1, CAVIN4, C5orf34, CYP2W1, ADORA3, GTF2E2,
BOLA3, NUDT2, TSR3, NCOA4, TRIB3, PNO1, TMEM89, PREX2, A0A287AZS3_PIG, SCN1B, PWP2, PRDM6, PKP4, PKMYT1, CEACAM21, ZBTB3, ALCAM, NKX2-3, EXOSC10, PIP4K2B, TGFA, C11orf42, NTPCR, PTPN23, LOC110255221,
SNX11, NNT, STAM, ZKSCAN2, RAB11FIP1, SCAMP5, MGAT4D, DPP3, DAZAP1, MPHOSPH8, TMEM52, STX4, UROD, DOK5, LSAMP, MAGI3, PLCG2, GFI1B, POLR3C, LNX2, FA2H, TNS4, TNPO1, CTPS1, BNIPL,
KRT24, HTR2B, CELF3, ASH1L, UBE2QL1, DUSP10, TMEM181, SLC7A2, EHF, PTPN22, DECR1, PRUNE1, OR6N2, GPD2, SIN3A, UCP3, OC90, TMEM270, REM1, CCDC146, SVOP, OGFOD3, HTR6, SV2A, CYP4V2,
TRAF7, CYP7A1, CC2D1B, NME3, TAF1C, RDH5, KLHDC4, PLEK2, PHF7, ZNF423, FAM25A, FGGY, KCNA7, CTDNEP1, PM20D2, CEACAM18, GTF2H3, TNPO3, LRRC39, KCNK10, ITGB6, STRBP, FOXA3, WDR19, PPARA,
CRTAP, SH2B1, CLCN1, CYP4B1, COL4A3, PIAS4, EGFLAM, ROBO1, TXLNG, MICU1, FIGN, DLX3, HIBCH, BTNL2, MYO1E, AKT1S1, RAB8B, ALDH4A1, COLQ, PRXL2B, VIRMA, WNK1, ABCC8, CRY1, C3H16orf90,
GLMN, PI3, NLGN1, RALGAPA1, AGL, SUGCT, RAB29, TMEM263, BCAN, IKBKB, RSRC1, CRYBA4, SLC27A3, TRIM62, ODF1, SFRP5, UQCR10, HMGXB3, HOXB4, SFXN2, PDIA5, TTC9C, STARD10, HDGFL3, IPO11,
LRP8, TMEM236, TLCD1, CIDEA, SH3TC2, PICK1, F1S6S2_PIG, TBL1XR1, CD300LB, ZBTB32, DCAF10, NPAS1, VGLL1, KIAA0513, WFIKKN2, NFKBIE, EPCAM, CHRM5, CC2D2B, BRD10, TMBIM1, HYAL1, LOC100511059, CPOX, GABRB1,
CD300LG, USP4, PRM2, ERMP1, C8orf37, PDZK1, LOC100519022, GPATCH1, UBQLN3, LOC100522551, IFN-DELTA-9, RXFP1, QRFPR, AMER1, VAT1L, GLA, ASTN2, RABIF, P2RY12, PGM1, KLHDC2, COL9A1, NABP2, IL23R, CD38,
EMC9, CNGA3, DRAM2, SLIRP, CYB5D2, PER1, GTF3C3, RHO, NLK, ZC3H12C, PDZRN3, MIGA1, NUP210L, LOC100520329, LOC106504545, SH3BP5, NDFIP1, ACVRL1, CLMB, ADH5, ENPP4, CECR2, OIT3, ADAT2, RBP3,
TTPAL, SSUH2, SPEF2, GDAP1, LRRC4, TMA7, ZBTB6, AGBL5, ALDH2, SRL, PVALB, HEXD, GPR12, FITM1, PRKRA, RAB20, AP2A1, MCTS1, EIF5B, CXCL11, FAM149B1, PLD1, OBI1, RRM2, IFFO1,
LTN1, WRAP73, GUSB, TM4SF4, ULK2, HRH1, ALDOB, TRNAU1AP, SPATA2L, LONP2, GPR26, UTP3, ESYT1, GGA2, TDRD6, MRPL14, SYT3, TAGLN, FGR, FCRL6, DENND10, BCL2L14, LOC100522147, CEP76, IL15,
NELL2, KIF5B, NFKBIB, TRNT1, URM1, NXPH4, PSME2, ASB15, ABCC5, DRP2, AZGP1, P2RY10, DENND4C, ANKRD13C, DPCD, R3HDM1, EPC2, SLC47A2, HUS1, BAZ1A, SASS6, TM7SF3, PVRIG, LOC106506965, ITGA9,
NDRG2, LOC100512238, KCNC1, ALG8, HOXB1, TMEM200A, P3H2, UBTF, METTL9, ACOX2, ZNF235, NONO, PAX5, SPINT1, COX6B1, RCHY1, TST, BFSP2, DHX15, LOC102166678, KAZN, PPP1R9B, HTR3A, A0A287BQ00_PIG, PCNA,
ADAMTS4, FAM3D, ARL4D, MRC1, HEXIM2, ZNF48, RNF121, NDUFB2, TEDC2, LCK, BTN1A1, SLC15A5, MALT1, TDRKH, STX1A, TSTD2, MN1, LRP12, LOC100624085, ENO1, TRAF3IP2, LOC100522887, LOC100515837, TREM2, GABRA6,
PCGF6, EEF2KMT, NIP7, NEK8, PHF8, LOC100152206, WAPL, ST3GAL5, NIT2, ANKLE1, ASXL3, COPS7A, HNRNPD, DRC2, HOXB8, NCAPH2, HSPBP1, AGAP3, E2F7, INTS6L, EP300, FNBP1, ERI2, FDPS, EIF3I,
KCTD7, SCRT1, DOC2A, NDUFA1, DPYSL5, C17H20orf202, TM4SF1, NSD1, MRPS35, GTF2A1, TGS1, SHISA2, A0A286ZNJ1_PIG, CHCHD5, RASL11B, PELO, CH25H, USP34, LIPG, SH3BGRL2, CXHXorf66, ZER1, WRAP53, DEF6, ANXA7,
GGNBP2, GJB7, MCAM, SNRPD2, CLDN7, ITPRIP, DUS1L, DHTKD1, ZNF239, CROT, HSD17B12, ISLR, STAG2, KHDC3L, IFI44, SPMIP8, BANP, LETM1, CPNE4, LOC106509673, CYP2U1, F1S9H7_PIG, RIC8B, SLC6A12, TMEM87A,
FAM3A, RASSF2, EDEM3, DBH, RRP12, RILP, C12orf50, BDP1, CBY2, GAS2, TRIB1, PLCE1, PRKAG3, WLS, NT5DC2, ANGPT4, ERAL1, SLC25A17, DHRS4, DHFR, CD79B, IL1RAPL2, ELF1, AFTPH, DPF3,
EXOSC2, BCAP31, RPH3A, VRK3, GSTK1, PYGB, TCF23, RHBDF1, HINT1, UBTD2, MAP2K5, JMY, ATXN3, LOC100155678, CNTN6, LRRC24, GPR15, NETO1, MTG1, IBSP, LIMK2, GRIP1, ADPRS, C20orf194, SHARPIN,
IL1RAPL1, USH1G, HYCC1, SAMD5, DDX18, SH2D4B, SRBD1, GHDC, WFDC1, HEY2, SCUBE1, TRMT2B, JAG1, REN, USF3, OR5C1, STS-2, EFNA1, CYRIB, CDADC1, PCYT1B, ISCA2, ACYP1, ITGAE, SOX14,
TXNRD3, GPA33, LOC100622779, MRC2, TRAF4, QSOX1, COL26A1, MNMIP1, RFX1, LSR, PADI3, NRDC, CIMIP2C, OPLAH, BLVRA, KCNJ14, MYO1G, AMHR2, CREB3, RNF151, TM4SF5, GBX2, KIF20B, LOC100520757, CEP104,
ANAPC16, CRLF3, CST9L, FBXO7, CD27, MSRB1, ATP6V1B1, TRIM41, NTMT1, SSU72, KRT36, CCNK, RBP7, TXNDC5, CCDC14, LOC100620521, TNNI3, LOC102159861, BDH2, ACKR5, CEP290, UBLCP1, RASGRP3, LRIT2, CCAR2,
PAXBP1, VMO1, TAMM41, SFT2D1, CLEC2D, LYPLA2, DRGX, EPHA8, PTCH1, MSL2, SMARCB1, WDR46, IDE, TAB1, DHRS7, MST1, C2CD2L, SPATA17, LATS1, MTSS1, F1RN91_PIG, RNF135, PEDS1, I3LP88_PIG, LARS2,
NR1H2, GBF1, C2orf88, NLE1, HOXD4, PEX14, ELL, BMS1, MAP2K4, SDCCAG8, EFCAB12, CDH18, I3LQ36_PIG, LOC100511340, PGP, GSTO1, SEC14L1, RAX, VPS29, LOC100520168, CALHM4, ABL2, TMUB2, DGUOK, MAPK14,
TCP1, MPLKIP, CCNT1, UBL5, MID2, UBE2G2, TTF2, OGG1, CD200R1, CNKSR3, FUNDC1, CGNL1, SRPK3, FBXL5, SRRM4, NDUFA8, PLCXD3, TM6SF1, NEFH, PSMF1, SLC39A4, SPG21, ABCC3, PAPPA2, MICALL2,
ABCB1, PSMD6, L3MBTL3, CAMK1, C1QTNF7, HOXD10, STRA6, LRIF1, CLCN6, ORC1, TTC14, C8H4orf50, CLDN25, LOC106507488, SLC9A6, LRRC1, ANO6, ETNPPL, TRPV5, USP6NL, MGST2, ABHD17C, GPR87, DBNDD1, TRIO,
EDRF1, CRIP3, NUCB1, RAD51, IZUMO1R, CDH11, SMIM15, CAMTA2, DBP, CYP27A1, ANKRD66, EIF2A, GPC2, LY6H, SUN1, PDPR, ASB3, IRF2BP1, CDK3, MOSPD2, APOE, CRISP1, DMRTC2, IPO8, NEK5,
PPP1R16B, MIR378-1, RNF182, MANSC4, HROB, LOC100624329, HHIPL1, DIRAS1, CCDC9, TES, COX4I1, AAAS, C1QL2, MET, SMPDL3A, TBX2, TYMS, GDPD2, LETM2, JAM3, ZC3H6, DIABLO, PYROXD2, DDX23, ZMPSTE24

Identifier: BTO:0000988
Parent terms: is a digestive gland; is a viscus
